Organism: Homo sapiens
Source: miEAA, miRPathDB GO Biological process mature

microRNAs (1):
- hsa-miR-494-3p

microRNA set: fluid transport
